Organism: Homo sapiens
Source: Harmonizome dataset HPO Gene-Disease Associations
Set type: phenotype
Association: gene-phenotype associations by mapping disease genes to disease phenotypes
Measurement: association by data aggregation

Genes (9):
APC, CDKN1C, GPC3, GPC4, H19, KCNQ1OT1, NSD1, SETBP1, SLC37A4

Gene set: hepatoblastoma
Link: http://compbio.charite.de/hpoweb/showterm?id=HP:0002884
